# UGGUUGC

Organism: Mus musculus
Source: miEAA, miRBase Seed family mature

microRNAs (1):
- mmu-miR-3066-5p
